Set: substance-related disorders
Species: Homo sapiens
Database: Harmonizome dataset GAD Gene-Disease Associations
Set type: disease
Association: gene-disease associations curated from genetic association studies
Measurement: genetic association by data aggregation from genome-wide association and other genetic association studies

Genes (23):
- SLC6A3 (solute carrier family 6 member 3)
- ESR1 (estrogen receptor 1)
- PKNOX2 (PBX/knotted 1 homeobox 2)
- DRD4 (dopamine receptor D4)
- MAOA (monoamine oxidase A)
- CHRNB4 (cholinergic receptor nicotinic beta 4 subunit)
- PDYN (prodynorphin)
- ADH7 (alcohol dehydrogenase 7 (class IV), mu or sigma polypeptide)
- OPRD1 (opioid receptor delta 1)
- UGT2B17 (UDP glucuronosyltransferase family 2 member B17)
- SLC4A7 (solute carrier family 4 member 7)
- OPRM1 (opioid receptor mu 1)
- CHRNA3 (cholinergic receptor nicotinic alpha 3 subunit)
- COMT (catechol-O-methyltransferase)
- SLC6A4 (solute carrier family 6 member 4)
- CNR2 (cannabinoid receptor 2)
- CHRNA2 (cholinergic receptor nicotinic alpha 2 subunit)
- DRD2 (dopamine receptor D2)
- FKBP5 (FKBP prolyl isomerase 5)
- PENK (proenkephalin)
- OPRK1 (opioid receptor kappa 1)
- CHRNA5 (cholinergic receptor nicotinic alpha 5 subunit)
- AR (androgen receptor)
